Compound: AC-42
Species: Homo sapiens
Database: DSigDB
Evidence: Therapeutic Target Database

Inhibitor (31):
CHRNB2, HTR4, CCKBR, HRH2, NR3C1, ADRA1B, SLC6A2, EDNRA, NPY1R, HTR3A, HTR7, CHRM5, MTNR1A, CHRM2, DRD1, NTSR1, CHRM3, HRH3, TACR2, TACR1, MC4R, CHRM1, ADRA2A, HTR2B, ADRA1D,
ADRB1, DRD3, HTR2C, ADRA1A, CHRM4, CHRNA4

Agonist (1):
- CHRM1 (cholinergic receptor muscarinic 1)
